# lateral part of r7B

Organism: Mus musculus (genes given as human orthologs)
Source: Harmonizome dataset Allen Brain Atlas Adult Mouse Brain Tissue Gene Expression Profiles
Set type: tissue
Association: gene-tissue associations by differential expression of gene across tissues
Measurement: gene expression by in situ hybridization

High expression (878):
FGF20, ATXN1, MALL, MRPL30, GPR183, IRGM, GTF3A, STOX1, HNRNPR, MRFAP1, HILPDA, CIAO2A, GPHA2, UBQLN1, TTC9C, HDAC11, C8orf74, FSHB, OLA1, PPHLN1, ZNF618, MSGN1, LOC100505478, ZMPSTE24, DMRTA1,
CD300LF, SMCO1, DHX37, WDR72, WDR89, CDC50A, ZNF319, WDFY4, DNAJB14, EIPR1, KBTBD11, SRMS, REEP1, NDRG4, PTCD2, ZSCAN29, MRPS15, PHOX2A, PRRG1, SPRYD3, DRG1, TRDN, DDB2, SLC25A12, ING1,
RAB13, GRINA, MID1, ASB11, APLP1, MRPL33, SUMO1, ADCYAP1R1, BRD8, SHE, MAGED1, PPP2R3C, COQ5, FCGBP, PAK4, DDIT4, ZNF329, FLYWCH2, FLT3LG, ATP5PO, SLC35B3, DAPL1, SMPX, GTF3C5, STOML2,
SART3, SPRTN, PRSS35, PRAF2, RIC3, NSG1, UBE2N, PLEKHS1, ZNF654, DPP6, PCYT1B, SMG8, CCT4, JUN, TSACC, MTDH, EI24, DNAJC21, LCOR, CLN8, RPL14, ASB14, S100A14, FBXO44, PGC,
EEF1E1, CADPS, NACA, RBM6, OR13G1, APOA1, EFCAB11, SPN, CUEDC2, ARHGEF1, KLF7, NCKIPSD, CHCHD2, NAIF1, GGT6, CTSB, ANAPC2, ATP6AP1, TIGD4, RELB, MAPRE3, NFE2L1, TBX15, TBC1D15, PRUNE2,
VWC2L, KCTD5, DDX27, GORASP2, ZNF358, CALML5, MYBL2, FAM149B1, PARP16, PRKAB1, FDPS, TAPT1, TNNT2, KDM5D, SGCB, RPL13A, EXOSC1, TTBK1, IDH3G, PRKAR1A, SYCN, YIPF7, CMC2, KRT28, MT-ND3,
MAP4K5, TMA16, CCDC159, PSPN, ZNF559-ZNF177, JAK3, ASIC5, PAK2, AGPAT4, SLC20A1, ENGASE, MUL1, LRSAM1, RSAD1, MS4A6A, KCNA7, LPIN3, AXIN1, GPAT4, MFAP1, METTL6, CRYGS, ADGRE1, KAT5, PRRX2,
RBM38, PEX6, UTS2B, HMOX2, GNG3, GP9, RTL8B, ZDHHC21, SLC9A6, NDUFV1, AMDHD2, WNT10B, DIO1, KHK, CCDC34, C12orf43, RAP2C, TULP1, VEGFD, ASPNAT, BORCS8, C1orf74, TAPBP, NPVF, SIAH3,
ETNK1, TMEM128, SNX8, PDE8A, ACTG2, FTO, MRPS21, PCNX3, MAP7D1, CMAS, BEST2, SLC38A1, SMURF1, SLC1A7, DDX60, NDUFV2, VILL, ST8SIA4, SAT2, HMX1, GPHB5, CDC34, CCM2, SRP68, BET1L,
TMEM252, ABAT, OR2C1, UBE2Q2, LIMS1, GABARAP, ARL5A, WDR70, TNNI3K, ZP2, USP50, RBM4B, EPS15, MOSPD1, PIK3CA, SUCLG1, KGD4, PRPF18, PRMT2IP, H3C8, CYP1B1, PJA1, TPCN2, PLAAT5, VPS35L,
MORN5, SNURF, SMO, QRSL1, RPL27A, MMP3, FSIP2, XPNPEP2, AMPH, LIMK2, TAS2R60, DHX9, FAM90A1, FRMD4B, TMEM184B, ATOX1, SETD7, UCP3, ZNF2, TAF1D, C10orf71, SLC33A2, SLC60A2, SFRP2, APLNR,
TAS2R38, TM7SF2, ADAMTSL4, TMTC2, CCR6, DIPK1A, PHKG1, RABGAP1, SBNO2, IL10RA, SNAPIN, VARS1, RPL7A, TIMM13, GDI2, SPACA4, RAP1GAP, LUM, GPATCH2L, DDR1, TUBA3E, NR1H3, KASH5, RNF6, BICDL1,
ASPHD2, LNPEP, BIK, DND1, NOL3, FOXR1, DPYSL4, ZC2HC1B, CDC42BPB, ANGPTL6, CCNO, SOX21, TRIM35, THTPA, MED8, LYZL6, PTPRT, AHCYL1, HAL, CFAP74, MMACHC, CDC50B, MESP2, SSC5D, AKAP11,
ANKAR, COL14A1, DBNL, C2CD4A, CCS, TRMT10A, IL12RB1, SYCP3, RNF222, IRAK3, RBCK1, ABTB2, SNIP1, GNA14, EIF4B, PRODH2, KNOP1, DCAF8, CHRNA7, EDN2, AVPI1, RPS24, SCOC, CAPN3, GRAP2,
ODF2L, OR4M1, CBY3, NTF4, MARF1, TWNK, COXFA4, PPP1R27, C6orf136, TMCO5A, FASN, MBP, HAUS2, ARHGAP35, RPS11, CD164L2, ANKRD33, DPYSL2, WDR76, DIS3L, ZFP69, PLEKHB2, HELB, NEURL1B, SYT13,
HMGXB3, RPP14, PIP4P1, NRG4, OR4C3, AKR1C3, PITHD1, BTBD6, TMEM25, NAF1, ELAPOR2, IL6R, EGFL6, FBXO17, RPL17, TMEM37, SPTY2D1, CFAP97, TEAD4, CCDC70, NCOA7, CCDC169-SOHLH2, ATP6V1F, MAPRE1, TJP3,
NSDHL, MOSPD3, THRSP, AKAP12, CAV1, RBMS1, NFX1, CD79A, SLC25A39, MXD3, IL18RAP, ZDHHC19, NDUFAF7, F11, CACUL1, ATG14, MRPS7, PSMC1, RGS19, BCL2L1, MOCS2, CIMIP2B, IKBKB, PBRM1, KRT4,
LRRC73, WWP1, HEBP2, AMBN, HSPA14, STUB1, ENKD1, PRELID3A, JUNB, TCF25, NKPD1, VPS50, BCAS3, COL2A1, ATP5MJ, FPGS, ARHGAP21, CCR4, AHSG, UBE3C, RIC8A, STAMBPL1, APBB1, PHLDA1, ELAVL1,
MTMR3, ANKIB1, RCL1, PILRB, MBOAT1, WDR5B, OTOP3, PSMC6, COA4, SBK3, ACTR1A, ZFAND2A, VTA1, CNTNAP2, MRPS22, HDLBP, RPL35A, SLC10A5, RASSF7, SEH1L, PRSS42P, SPMIP8, NRCAM, PAQR7, ELOF1,
DRAXIN, PRKAR1B, CABP4, ACBD3, TMEM60, SLC9A8, KLK6, RHOJ, USP15, MED18, ITGA1, PYGO2, MKNK2, MFN2, MSMO1, RTL8C, CYTH1, BCL6B, AK3, ZSWIM9, C4orf50, CBX8, WIPI2, RANBP1, POLR3E,
SNN, TAP1, ZNF362, KIF26B, DOK4, TREX1, SLC25A36, EXOSC2, DAD1, ZNRF4, BLTP3A, FAM111A, PIGF, LY6G6D, POPDC2, ZFP3, TSC22D4, DNAJC1, FOXO4, GGCT, CCNE2, WNT2B, ZNF771, USP5, NPAS4,
SNRPN, BIRC3, ABLIM2, SLC15A5, TNFSF14, SERINC3, WSCD1, ATP6AP2, ATL2, MYB, LSM2, TULP4, KCNS3, LRPPRC, LUC7L, TATDN2, SOD1, NRAP, LAMP1, AWAT1, MYL6, HAX1, S100A10, B4GALNT3, LRIF1,
S1PR4, GPX7, ALKBH3, EDARADD, BPIFC, ZNHIT2, SYAP1, NOD2, RCC1L, SGF29, DOCK8, C10orf62, SPOUT1, FAM199X, DDI2, LILRB4, RFK, STMN4, KLF1, PUDP, ZBTB7C, KIF1A, CBY2, CPLX1, AGR2,
PSMC3, MAP2, TMED5, RPP21, DNAH2, MAPK12, HLCS, TONSL, TAS1R3, WNT8B, ST8SIA1, GPR157, ABCB8, TFDP2, SLC18A1, ATP4B, CASKIN2, TCHP, KPLCE, MANBAL, EDEM1, FASTKD3, PP2D1, DNALI1, C1QTNF2,
TGFBR3, TARM1, MAP6, PLAC8, RAB21, EPC1, RNF220, FRG1, CMTM3, AANAT, SMG9, ELOC, CNIH1, MNS1, PLSCR4, CMTM4, CASP8AP2, TFAM, C16orf78, ARHGDIG, FAM216B, SECISBP2, GSDME, CASS4, SLC16A6,
MC3R, FAM89A, ATP5PB, TSC22D1, PDGFB, ADAMTS17, LDLR, KLHL26, RPS28, MIER2, HCRTR1, TPI1, OR4K1, SSBP1, POU4F1, CBX2, LRBA, COL9A1, EVA1A, XIAP, PDCD11, OCSTAMP, FMN1, GPX2, ADPRH,
ACAT2, TPH2, HMX3, INTS9, GJD2, NDUFV3, PIP5KL1, PSKH1, SAMD3, TNNI3, IQSEC1, SEMA4A, SVIL, PIK3CG, EXOG, CPXM1, BTN1A1, NFE2L2, EIF4E2, C2orf76, F2RL3, RDX, SCAND1, RPS13, APOA5,
TEX30, CDCP2, METTL15, COIL, SHQ1, ZNF665, GPN3, SPATA7, TMEM185A, PCM1, SURF1, EIF2S2, PRG3, FOXA3, MOB3C, ADAM19, SLC25A5, MRPS2, KRT13, NOX3, DBP, PSMD7, TNFRSF11B, PRDM5, DNTTIP1,
ADGRG7, TAS2R1, C16orf86, MC4R, PANX1, PRELID3B, STKLD1, BCLAF3, AHNAK2, USP21, INPP5F, TIRAP, RNF157, KLHDC7A, SLC35F6, COL5A2, CHPT1, THEM4, CRP, WBP2NL, SHH, GTF3C6, NDUFB10, ZP3, PHF7,
OLIG3, LATS1, VSNL1, CISD2, SEPTIN4, ADORA3, ANO2, TRAF3, DDX11, COPS5, MYC, CD151, MOAP1, EDN3, GOLT1B, HES7, SERPIND1, MTF1, MGAT4B, PARVB, JADE3, CNTLN, PFKM, GML, IFT22,
HTR7, GUCY1A2, WDR1, HNRNPAB, DBH, ETHE1, THADA, METTL14, SAMD15, GHITM, GLRX3, EPB41L5, TFB1M, CETN3, RUSF1, MMP9, SLC38A4, AARD, R3HCC1L, HAO1, AVL9, PSMB1, NLRP10, PPM1D, IMPG1,
FANCA, SHROOM1, BTBD3, GBGT1, RASA1, PFDN2, RWDD2B, TNFSF18, SDR39U1, FNDC11, TRIP4, NELFE, UFC1, GARIN5A, RPS6KA6, BCS1L, NAALADL1, GUCY2F, C19orf47, FAM170B, FZD8, TPPP3, PTOV1, FAM209B, PYROXD1,
PSMB7, HGS, P2RX4, MTOR, TAAR2, ERVFRD-1, PGCKA1, NUPR2, YJU2B, MMP23B, DLX2, DCUN1D1, MAVS, PLK3, IFNG, TARDBP, TMC3, MIA2, RANBP3, DNAAF5, POU4F3, CYP2U1, LGALS9B, KRT73, FBXL9P,
RPS6KL1, BEND5, CDCA4, TUT1, NCCRP1, ARHGEF37, GALNT1, RERE, MYO15A, PLEKHG4, TRIM36, HECTD2, TUBB4A, SLC25A11, ACLY, ERF, FBRS, OFD1, ARF4, RAB44, SERP1, UTF1, OR10V1, PAQR8, CHP1,
HYCC2, SCAPER, NFKBIE, VCPKMT, UPK2, ACTR3, ZNHIT1, LIN9, NSUN6, OR1D2, RPS2, TMC1, CCDC185, SCN9A, FRS3, SIRPB1, WNT4, PAX4, NOP9, SORD, CRABP2, CMBL, GATA6, FASTK, IGSF6,
PLCL1, ENDOD1, DOK1

Low expression (704):
GTSF1 BCAR3 RNASE13 ZBTB22 DUSP29 S100A8 PGPEP1 PNPLA1 RGS13 TRPV4 ARSI SVBP OTUD6A ZP1 PTHLH CYP20A1 UQCC4 LRATD2 INPP1 ZDHHC7 CSTF3 BICDL2 ASRGL1 CD300A FAM20A
KCNF1 CHRNA9 PTK2 IFITM3 FBXO4 ZSCAN5B ALX3 KLF4 METAP2 HMG20A AMOTL2 WFIKKN2 CHRNB2 MMP14 PKDREJ SLC17A9 C16orf90 TSPAN15 CALCRL RPP25L SYNE2 CD44 SLMAP TTC23L EPS8L2
CCNT1 SESN2 FKBP10 PTPN6 CSF2RA FCSK PTPRC TEKT5 DPEP2 TNNC1 BHLHE40 GATC CDH15 MBIP LYG1 LTBP1 FLI1 CYP21A2 ZNF316 CCIN PCDHA6 SLC10A2 HNRNPH3 API5 DUSP23
S1PR3 FAM47A SPATA25 CLK4 CKAP2 SYT6 C1orf185 FNDC9 MPP3 SOX8 EPOR GJC1 SPTBN1 CIRSR STXBP4 NTN1 TTYH1 RFX4 TYROBP SLC25A29 HACL2 MYO1B SLC50A1 TMEM229A CNTN3
KIF16B BCL9 ARHGEF26 ELK3 ZNF648 UQCC6 EIF2AK2 SMYD5 SLC71A2 LPP IL38 PUM1 NFIX ERO1B LZTR1 KCNQ4 CLNK LAPTM5 SELPLG DIS3L2 CD38 POLR2K CNOT3 DDO NAA35
SAP130 USH2A WNT2 YPEL1 WHR1 OR5AR1 CYBA RNASE4 TLX1 PSD2 GDPD4 ABHD13 CACFD1 TMEM68 GAL3ST2 PRKG1 MED17 FAAP100 C1QC PBX2 SLC29A3 KCNJ4 UGGT2 CHRNA10 FGF3
RAB5C MYT1L RLN1 ELMO2 KANSL1 PTGER3 QRFPR SYNE1 LTAP1 C7orf25 PCED1A SCNN1A DCPS ACADVL SIX5 PES1 NINJ2 DSG1 CHST7 SMOX UCN PGLS VTN EFNA2 TJP2
ZHX2 EPHA1 APOLD1 KPTN TEX38 EPB41L2 ACVRL1 ANO1 RANGAP1 SOBP ZNF428 ALX4 CDK2 METTL25B ACIN1 DDAH1 EVA1C GID8 ASTL KANK3 CTDSP2 ERRFI1 USP24 P2RX7 ZNF12
ACO1 ZNF91 BMP2 POLR2D EMP1 CCAR2 CABIN1 RUNX2 PCDHB4 TAFA3 SLC46A2 MAFF DYNLT4 HSD11B1 IL10 KAT2A TRIL PCED1B SPINK1 ZBTB34 H2BC18 SLC60A1 MPV17L2 UGT1A4 CCNYL1
VAMP7 AIDA RHPN1 EFCAB9 PTPN7 BNC1 SCRN1 CDON ID1 TCTN2 PER2 PLEC NR0B1 BANP RHPN2 PLAGL1 AKAP14 KDM5B RTTN CERT1 KCNJ9 HSH2D PITX2 SYNE4 PITPNM2
CATSPERD ZNF280B MAP10 IFFO2 VGLL2 DUSP3 GPR162 ESAM PTPRA MPRIP IVNS1ABP OR10W1 SDK2 CLPS HR CDK19 ITGA11 H2AJ ATP13A1 ARHGAP1 ALDH3A2 HSD17B6 SNTG2 PDX1 DCTN6
SAA2-SAA4 TMEM132A SPAG5 VASH1 CLIP2 LRRD1 WNT3A FAM13C LCN8 TRPM8 IL31RA ADAM12 EYA1 PPWD1 SIK2 PRDM9 PLCXD3 TMED9 CTSF CNFN ZNF569 NCOR1 UTP11 RPL11 PCDHGB7
POLR1D SP3 LRWD1 ZNF664 WFS1 SERPINF2 SDCCAG8 EFCAB5 GNG5 SH3D19 CTDSP1 HNRNPL LOC102288414 DGKZ FGF2 SVEP1 CSTPP1 SSUH2 SLC25A18 THYN1 NOP2 PRRG3 SDHC NPHS2 FKBP15
ADGRL3 GPBP1 HAS2 ATP6V0A2 ITGB8 SH3PXD2B SLC16A11 C9orf152 SETD2 MAK PODNL1 CD37 CCT2 DLG1 PCK1 SAMD7 ZC3H4 VSIR GKN1 SLC26A1 FLAD1 HSF1 THRAP3 ISL2 CEMIP
RREB1 HABP2 LACC1 SNX18 ST8SIA6 UGT2A1 DGAT2 SLC9A2 ITGB2 TNRC6C CD200R1L CCNT2 WNT5B SLC7A11 EGFR NXPH3 OLFML3 TCOF1 METTL13 RPL31 DHX40 RTN4 BCLAF1 NFKBIZ KRABD3
IL12A SRSF6 SLC27A1 CBFA2T2 NECTIN1 PLCL2 MRPS17 COMMD7 DCSTAMP MXD4 RGL1 NR2F2 MERTK CNNM4 TNRC6B RUMY1 NME6 PLD4 IER5 PDE5A POU3F2 FGF14 GPR146 ACAD10 VEGFA
CFAP410 POFUT3 MICAL1 ZC4H2 FAM110C IL1RN RNASEL IFIT1B DKK1 IRF5 PPP1R3D MARCHF7 FAM133B TIAL1 KLK9 NGF POLE ARHGEF7 CPOX PPIF NEMP2 RPF2 CSNK1G1 COQ9 F2RL1
MCL1 PRPF6 SERGEF SLC6A1 MAP3K1 SLC11A1 WNT5A GABRD NAGPA CSN2 ATAT1 RDH10 CHRND LDAF1 YTHDF3 TMEM108 MISP EXOC3L4 SMAD9 ACAA2 ARF1 GARRE1 MBOAT2 NMD3 RASD2
ARGLU1 RETREG2 SENP2 AGBL5 INTS14 PTGER4 EEF1D BARHL2 MAP3K21 DKC1 SH2B1 CNEP1R1 TEX9 SIGLEC1 USP7 SCAF11 CCND2 TMPO PSAP ZFP64 ZNF239 SLC6A20 PABIR1 NUCKS1 TCF4
ST6GALNAC3 CAVIN3 CXCR1 KCNIP3 AHRR LARS1 ZBBX PTGES3L MFAP3 SMARCD1 U2AF2 TMEM100 WFDC8 ZBTB2 COL18A1 TTC13 UBP1 MAT2A FAM107A HIC1 NCAPH LGR4 FOXH1 IGF2 HNF4G
IFITM5 WDR5 OR1B1 SLC28A1 PPP3CB KIF4A SNX15 DNAI4 AP4E1 ANKK1 KDELR1 CHST11 SLC13A5 PFN4 DPY19L3 FGF17 AP3M2 RAP1B DEUP1 OVGP1 MTARC2 SUSD6 CXCL12 CRX AQP8
ANKS3 CLEC11A ILK SETD4 LRRTM1 FOXO3 TAFA2 BST1 VPS8 SPRY2 OTUD4 FZD3 NUDT16L1 LSM11 HTRA1 TP73 PSMD3 ICOS ITGAV ILDR1 TRAIP UNC13B BLK SIRAL2 PLCG1
SIKE1 ZCCHC18 ULK4 CASP6 NCF2 RLN3 TNFSF13 FERMT1 ANGPTL4 SAPCD2 MPV17L QPCTL TMEM200A TRMT2A TM4SF20 SSTR4 MCCC1 STEEP1 RPGR PFKP RORB BPTF THPO GDF6 ZNF416
RBM45 COPG1 CASQ1 PDK1 PDSS1 FCER2 KYNU OPRK1 NUP210 PDCD1 SMNDC1 PIP5K1B ZNF551 AGBL3 NID1 BTG4 ZFAND6 ACOX1 UNC45B ATAD5 CACNA1S CKAP4 HMGN1 ARHGAP28 EPB41L4B
ACOT12 LRRC25 MUC6 RPL21 SLC2A12 SOS1 SNAI1 MMP25 KRT15 FHIP1B SETDB1 OR2T1 DNTT DCTN5 SLC38A5 SYNGAP1 PLEKHG6 TINAGL1 ALAS1 MALT1 MED29 CUL1 RIBC2 VGLL4 AMHR2
ZNF334 TTC8 OXNAD1 KRT79 SH3KBP1 OTOS KLHL42 FLCN CYP2C9 UNC80 RARS2 EDC4 RAB43 ADAP2 TMC8 PSMC3IP ADGRF2P PPAN UGT1A1 CPNE2 TRPA1 SNCB DPH1 F8 TECRL
TTC5 AKT2 IQGAP2 CCDC57 IGFALS TBC1D13 ENOPH1 GRIA2 GAPT LRP6 DEPDC1 PTAR1 SIDT1 TCP11X2 ARHGAP29 NOB1 RSPH3 NIBAN2 RAI14 RTBDN PRDM1 ZDHHC14 MDH1 TMEM138 USF2
PQBP1 PITX3 AGXT TUBGCP5 WWC1 VCAM1 GIPR ANG UCP1 AKAP7 ALDOB CDKL3 DOCK3 QSOX2 TPM3 RMI1 CBR3 SHISA7 SNAI3 PHC1 NTAN1 EIF5A CTNNB1 PPP6R2 PROS1
SSX2IP CFAP77 TCF3 SERPINB4
